GO term: transcription corepressor binding
Species: Caenorhabditis elegans
Database: Gene Ontology annotations
Description: Binding to a transcription corepressor, a protein involved in negative regulation of transcription via protein-protein interactions with transcription factors and other proteins that negatively regulate transcription. Transcription corepressors do not bind DNA directly, but rather mediate protein-protein interactions between repressing transcription factors and the basal transcription machinery.
Identifier: GO:0001222
Parent terms: is a transcription coregulator binding
Aspect: molecular function
Evidence codes: IPI physical interaction

Genes annotated directly (2):
- pag-3 (Zinc finger protein GFI1 homolog pag-3): enables, IPI with ctbp-1 PMID:18005989
- pop-1 (Protein pop-1): enables, IPI with unc-37 PMID:11742996
